dense core granule cytoskeletal transport
Sus scrofa, Gene Ontology annotations

The directed movement of dense core granules along cytoskeletal fibers, such as microtubules or actin filaments.

Identifier: GO:0099519
Synonyms: dense core vesicle cytoskeletal trafficking
Parent terms: is a vesicle cytoskeletal trafficking; is a dense core granule transport
Child terms with annotated genes: retrograde neuronal dense core vesicle transport (1)
Aspect: biological process
Evidence codes: IEA electronic annotation

Genes annotated directly (1):
- PPFIA2 (PTPRF interacting protein alpha 2): involved in, IEA

Further genes annotated to more specific terms (1):
KIF1C
